Gene set: PKC1
Species: Saccharomyces cerevisiae
Database: YeastEnrichr library PPI Hubs BioGRID 2018
Set type: interaction partners of the named gene

Genes (87):
- AKL1 (serine/threonine protein kinase AKL1)
- APL3 (Apl3p)
- APM4 (Apm4p)
- ATG34 (Atg34p)
- BBC1 (Bbc1p)
- BCK1 (mitogen-activated protein kinase kinase kinase BCK1)
- BLI1 (Bli1p)
- CCR4 (CCR4-NOT core exoribonuclease subunit CCR4)
- CDC28 (cyclin-dependent serine/threonine-protein kinase CDC28)
- CDC55 (protein phosphatase 2A regulatory subunit CDC55)
- CEP3 (Cep3p)
- CKI1 (bifunctional choline kinase/ethanolamine kinase CKI1)
- COY1 (CCAAT displacement transcription factor COY1)
- CSL4 (exosome non-catalytic core subunit CSL4)
- DHH1 (DExD/H-box ATP-dependent RNA helicase DHH1)
- DYN1 (dynein heavy chain)
- EAF1 (Eaf1p)
- EDE1 (Ede1p)
- END3 (End3p)
- ENO1 (phosphopyruvate hydratase ENO1)
- ESC1 (Esc1p)
- FKH2 (forkhead family transcription factor FKH2)
- FMP27 (Fmp27p)
- FOL3 (dihydrofolate synthase)
- FUS1 (Fus1p)
- HHT1 (histone H3)
- HHT2 (histone H3)
- HSK3 (Hsk3p)
- IGO2 (phosphatase regulator)
- ISW1 (chromatin-remodeling ATPase ISW1)
- JNM1 (Jnm1p)
- KIN3 (serine/threonine protein kinase KIN3)
- LAM4 (Lam4p)
- LNP1 (Lnp1p)
- LSB3 (Lsb3p)
- MDM1 (Mdm1p)
- MKK1 (mitogen-activated protein kinase kinase MKK1)
- MYO1 (myosin 1)
- NAB2 (mRNA-binding protein NAB2)
- NDD1 (Ndd1p)
- NDL1 (Ndl1p)
- NEM1 (Nem1-Spo7 phosphatase catalytic subunit NEM1)
- NNF1 (MIND complex subunit NNF1)
- NUF2 (kinetochore-associated Ndc80 complex subunit NUF2)
- OST1 (dolichyl-diphosphooligosaccharide--protein glycotransferase subunit OST1)
- PAB1 (polyadenylate-binding protein)
- PAC1 (Pac1p)
- PAH1 (phosphatidate phosphatase PAH1)
- PIN3 (Pin3p)
- PKC1 (protein kinase C)
- PKH2 (serine/threonine protein kinase PKH2)
- PRP45 (mRNA splicing protein PRP45)
- PRP46 (mRNA splicing protein PRP46)
- PUF3 (mRNA-binding protein PUF3)
- RFA1 (replication factor A subunit protein RFA1)
- RGA1 (GTPase-activating protein RGA1)
- RHO1 (Rho family GTPase RHO1)
- RPS5 (40S ribosomal protein uS7 RPS5)
- RTT109 (H3 histone acetyltransferase RTT109)
- SHO1 (osmosensor SHO1)
- SLA1 (cytoskeletal protein-binding protein SLA1)
- SLA2 (Sla2p)
- SMI1 (Smi1p)
- SPC105 (kinetochore-microtubule binding complex subunit SPC105)
- SPC72 (gamma-tubulin complex subunit SPC72)
- SPO7 (Nem1-Spo7 phosphatase regulatory subunit SPO7)
- SSB2 (Hsp70 family ATPase SSB2)
- SSL2 (TFIIH/NER complex ATPase/helicase subunit SSL2)
- STT3 (dolichyl-diphosphooligosaccharide--protein glycosyltransferase subunit STT3)
- STV1 (H(+)-transporting V0 sector ATPase subunit a)
- SWC3 (Swc3p)
- SWP1 (dolichyl-diphosphooligosaccharide-protein glycotransferase)
- SYP1 (Syp1p)
- TOP2 (DNA topoisomerase 2)
- TOP3 (DNA topoisomerase 3)
- TOR2 (phosphatidylinositol kinase-related protein kinase TOR2)
- TOS2 (Tos2p)
- TRM5 (tRNA (guanine) methyltransferase)
- TYR1 (prephenate dehydrogenase (NADP(+)))
- UBP3 (mRNA-binding ubiquitin-specific protease UBP3)
- URA7 (CTP synthase URA7)
- VAM6 (Vam6p)
- VPS20 (ESCRT-III subunit protein VPS20)
- VPS5 (sorting nexin 1)
- WBP1 (dolichyl-diphosphooligosaccharide-protein glycotransferase)
- YCK2 (serine/threonine protein kinase YCK2)
- ZDS2 (Zds2p)
